Gene list: acyl-CoA metabolic process
Species: Homo sapiens
Database: Harmonizome dataset GO Biological Process Annotations 2023
Description: The chemical reactions and pathways involving acyl-CoA, any derivative of coenzyme A in which the sulfhydryl group is in thiolester linkage with an acyl group. (Gene Ontology, GO_0006637)
Link: http://amigo.geneontology.org/amigo/term/GO_0006637
Set type: biological process
Association: gene-biological process associations from curated gene annotations
Measurement: association by literature curation

Genes (32):
- ACACA (acetyl-CoA carboxylase alpha)
- ACACB (acetyl-CoA carboxylase beta)
- ACOT1 (acyl-CoA thioesterase 1)
- ACOT12 (acyl-CoA thioesterase 12)
- ACOT2 (acyl-CoA thioesterase 2)
- ACOT4 (acyl-CoA thioesterase 4)
- ACOT6 (acyl-CoA thioesterase 6)
- ACOT7 (acyl-CoA thioesterase 7)
- ACOT8 (acyl-CoA thioesterase 8)
- ACOT9 (acyl-CoA thioesterase 9)
- ACSF2 (acyl-CoA synthetase family member 2)
- ACSL6 (acyl-CoA synthetase long chain family member 6)
- ACSM1 (acyl-CoA synthetase medium chain family member 1)
- ACSM2A (acyl-CoA synthetase medium chain family member 2A)
- ACSM2B (acyl-CoA synthetase medium chain family member 2B)
- ACSM3 (acyl-CoA synthetase medium chain family member 3)
- ACSM4 (acyl-CoA synthetase medium chain family member 4)
- ACSM5 (acyl-CoA synthetase medium chain family member 5)
- ACSM6 (acyl-CoA synthetase medium chain family member 6)
- BAAT (bile acid-CoA:amino acid N-acyltransferase)
- DLST (dihydrolipoamide S-succinyltransferase)
- GLYAT (glycine-N-acyltransferase)
- GPAT4 (glycerol-3-phosphate acyltransferase 4)
- HMGCS1 (3-hydroxy-3-methylglutaryl-CoA synthase 1)
- HMGCS2 (3-hydroxy-3-methylglutaryl-CoA synthase 2)
- LOC344967 (acyl-CoA thioesterase 7 pseudogene)
- MCEE (methylmalonyl-CoA epimerase)
- MLYCD (malonyl-CoA decarboxylase)
- OGDH (oxoglutarate dehydrogenase)
- OXSM (3-oxoacyl-ACP synthase, mitochondrial)
- SUCLA2 (succinate-CoA ligase ADP-forming subunit beta)
- SUCLG2 (succinate-CoA ligase GDP-forming subunit beta)
